# ouabain

Organism: Homo sapiens
Source: DSigDB
Evidence: ChEMBL activity

Targets (3):
- ATAD5 (ATPase family AAA domain containing 5): Potency 92.0 nM; Potency 163.6 nM
- KLF5 (KLF transcription factor 5): IC50 164.55 nM
- STAT3 (signal transducer and activator of transcription 3): IC50 1154.0 nM
